# LINC00368

Organism: Homo sapiens
Source: Enrichr library lncHUB lncRNA Co-Expression
Set type: genes whose expression correlates most with the named gene across public RNA-seq samples
Resource: https://amp.pharm.mssm.edu/lnchub/

Genes (100):
PCDHGA1, LASP1NB, GNAO1, NLGN2, APBA2, SCD5, MTSS2, SMIM45, ZEB1, APC2, ASTN1, GDAP1L1, SOX8, CRMP1, PDZD4, GDI1, ATAT1, ADGRB3, DSCAM, PHYHIPL, GPR173, ATCAY, PCDH15, RFTN2, NAP1L3,
NCAM1, NOVA2, FAM168A, KIAA0408, MAP2, NRXN2, LRRC4C, GRID2, PCDHGA6, SCAMP5, JPH3, PCDHGA3, GRIA3, PCDHGA8, MTCL3, CDH10, GPM6A, FXYD6, THRA, MAST1, ADAM22, SHISA7, AMER2, PEA15, PCDHGA2,
PCDHGB4, CELF5, TMOD2, LSAMP, PCDHGB6, ASIC1, DSCAML1, ZDHHC22, CLIP3, RTN1, APBB1, SEPTIN3, DNAJC18, LHFPL4, CADM2, B3GAT1, GRIA2, SERP2, PCDHGB7, LRRTM2, GRIK4, NRXN1, DPP6, PIANP, LRRTM3,
OLIG1, ELAVL3, CLASP2, GRIA4, CSPG5, KIF3A, RUFY3, PCDHGB1, SYT11, PCDHGB5, DNM3, CDH20, BRSK2, PCDHGC4, DDX25, PCDHGC5, ATP6V1G2, NKAIN4, CACNG7, SNAP91, PCDHGA4, ALDOC, GALNT13, MAPT, OLIG2
